# fructokinase activity

Organism: Candida dubliniensis CD36
Source: Gene Ontology annotations
Aspect: molecular function
Evidence codes: IEA electronic annotation

Catalysis of the reaction: ATP + D-fructose = ADP + D-fructose 6-phosphate.

Genes annotated directly (3):
- HXK2 (hexokinase 2): enables, IEA
- GLK4 (Glk4p): enables, IEA
- GLK1 (glucokinase): enables, IEA

Identifier: GO:0008865
Parent terms: is a hexokinase activity
